GO term: negative regulation of TORC2 signaling
Species: Mus musculus
Database: Gene Ontology annotations
Description: Any process that stops, prevents or reduces the frequency, rate or extent of TORC2 signaling.
Identifier: GO:1903940
Synonyms: down regulation of TORC2 signal transduction; down regulation of TORC2 signaling; down-regulation of TORC2 signal transduction; down-regulation of TORC2 signaling; downregulation of TORC2 signal transduction; downregulation of TORC2 signaling
Parent terms: is a negative regulation of TOR signaling; is a regulation of TORC2 signaling
Regulates: negatively regulates TORC2 signaling
Aspect: biological process
Evidence codes: IBA biological aspect of ancestor; IDA direct assay; IEA electronic annotation; ISO sequence orthology; ISS sequence or structural similarity

Genes annotated directly (4):
- Deptor (DEP domain containing MTOR-interacting protein): involved in, ISS; IBA; ISO
- Gsk3b (glycogen synthase kinase 3 beta): involved in, ISS; IEA; ISO
- Mtor (mechanistic target of rapamycin kinase): acts upstream of or within, ISO
- Rps6kb1 (ribosomal protein S6 kinase B1): involved in, IDA PMID:24161930; IEA; ISO
